memory B cell differentiation
Canis lupus familiaris, Gene Ontology annotations

The process in which a B cell acquires the specialized features of a memory B cell. Memory B cells are cells that can respond rapidly to antigen re-exposure by production of high-affinity antibody.

Identifier: GO:0002319
Synonyms: memory B lymphocyte differentiation; memory B-cell differentiation; memory B-lymphocyte differentiation
Parent terms: is a mature B cell differentiation involved in immune response; is a immunological memory formation process
Aspect: biological process
Evidence codes: IEA electronic annotation

Genes annotated directly (1):
- ST3GAL1 (ST3 beta-galactoside alpha-2,3-sialyltransferase 1): involved in, IEA
